# absorption of UV light

Organism: Drosophila melanogaster
Source: Gene Ontology annotations
Aspect: biological process
Evidence codes: IMP mutant phenotype

The reception of a (UV light) photon by a cell, UV light being defined as having a wavelength within the range 13.6-400 nm.

Genes annotated directly (1):
- Rh3 (Rhodopsin 3): involved in, IMP PMID:14645481

Identifier: GO:0016039
Parent terms: is a light absorption
